Compound: letrozole
Species: Homo sapiens
Database: DSigDB
Evidence: text mining of abstracts

Genes named with it (17):
- AKR1B1 (aldo-keto reductase family 1 member B): PMID 23284852, 24754006, 23401794, 20332615, 20580788, 21130428
- BRD2 (bromodomain containing 2): PMID 22541551, 21481375, 21696721, 23162355, 23415997, 21292255
- CYP2B6 (cytochrome P450 family 2 subfamily B member 6): PMID 22722506, 24603706, 22578533, 20580788, 25092998, 23183180
- CYP2C8 (cytochrome P450 family 2 subfamily C member 8): PMID 22735458, 22735458, 22395644, 22395644, 21975350, 21975350
- DDR2 (discoidin domain receptor tyrosine kinase 2): PMID 22879364, 23057807, 22992372, 21176111, 20682704, 20682704
- EGF (epidermal growth factor): PMID 21140250, 21317203, 22152751, 21986093, 20735304, 22006739
- EGFR (epidermal growth factor receptor): PMID 20798196, 20614948, 20156908, 21305029, 24155635, 22438669
- ERBB2 (erb-b2 receptor tyrosine kinase 2): PMID 21992075, 22705703, 21403445, 23579222, 24155635, 21862331
- EREG (epiregulin): PMID 23375468, 22068814, 23579222, 23546553, 24603706, 22076224
- ESR1 (estrogen receptor 1): PMID 21870129, 23803037, 21984694, 22202323, 24060333, 21061091
- INS (insulin): PMID 22607890, 21731374, 23361456, 24693338, 24273971, 21210850
- MTOR (mechanistic target of rapamycin kinase): PMID 23529824, 23233719, 23686401, 22149876, 23605692, 23757385
- NR4A1 (nuclear receptor subfamily 4 group A member 1): PMID 22172646, 22307266, 20798196, 20614948, 21403445, 23304528
- PGR (progesterone receptor): PMID 24222211, 20383121, 22068814, 22126828, 23579222, 24503800
- PR@: PMID 24222211, 24176089, 23911795, 21442439, 22939887
- PRL (prolactin): PMID 23270929, 21600208, 24121976, 22579129, 23178163, 23506438
- SCN5A (sodium voltage-gated channel alpha subunit 5): PMID 21714697, 24456013, 23415997, 24161646, 22246449, 22463774
